PMC4866375-13059 2016 957 MOESM2 ESM.docx-5-BATF3 BATF3
Homo sapiens, Enrichr library Rummagene transcription factors

Study: PMC4866375
Set type: gene sets mined from supplementary tables of open-access papers
Resource: https://rummagene.com/

Genes (17):
BATF3, FOS, GAPDH, GATA3, IL10, IL22, IL4, IL5, MYB, NFKBIA, NR4A1, NR4A3, POU6F1, RBPJ, TCF7, VDR, ZBTB16
